developmental and epileptic encephalopathy 26
Rattus norvegicus, Rat Genome Database disease ontology annotations

A developmental and epileptic encephalopathy characterized by onset in the first years of life of seizures, developmental delay, intellectual disability, poor speech, and behavioral abnormalities that has material basis in heterozygous mutation in the KCNB1 gene on chromosome 20q13.

Identifier: DOID:0080461
Synonyms: DEE26; early infantile epileptic encephalopathy 26; EIEE26; epileptic encephalopathy-26; KCNB1-related disorder
Parent terms: is a early infantile epileptic encephalopathy; is a autosomal dominant disease; is a developmental and epileptic encephalopathy
Evidence codes: ISO sequence orthology

Genes annotated directly (2):
- Irf3 (interferon regulatory factor 3): ISO from ClinVar PMID:25741868
- Kcnb1 (potassium voltage-gated channel subfamily B member 1): ISO from OMIM; ISO from ClinVar PMID:17576681 | exacerbates, ISO PMID:33132203 | susceptibility, ISO PMID:28806457
